# early phagosome

Organism: Dictyostelium discoideum
Source: Gene Ontology annotations
Aspect: cellular component
Evidence codes: IDA direct assay; IEA electronic annotation; IMP mutant phenotype

A membrane-bounded intracellular vesicle as initially formed upon the ingestion of particulate material by phagocytosis.

Genes annotated directly (48):
- act1 (hypothetical protein): is active in, IDA PMID:20052281 | located in, IEA
- act10 (hypothetical protein): located in, IDA PMID:20052281; IEA
- act11 (hypothetical protein): is active in, IDA PMID:20052281 | located in, IEA
- act12 (hypothetical protein): is active in, IDA PMID:20052281 | located in, IEA
- act13 (hypothetical protein): is active in, IDA PMID:20052281 | located in, IEA
- act14 (hypothetical protein): is active in, IDA PMID:20052281 | located in, IEA
- act15 (hypothetical protein): is active in, IDA PMID:20052281 | located in, IEA
- act16 (hypothetical protein): is active in, IDA PMID:20052281 | located in, IEA
- act17 (hypothetical protein): located in, IEA
- act19 (hypothetical protein): is active in, IDA PMID:20052281 | located in, IEA
- act2 (hypothetical protein): is active in, IDA PMID:20052281 | located in, IEA
- act20 (hypothetical protein): is active in, IDA PMID:20052281 | located in, IEA
- act21 (hypothetical protein): is active in, IDA PMID:20052281 | located in, IEA
- act22 (hypothetical protein): located in, IDA PMID:20052281; IEA
- act24 (hypothetical protein): located in, IEA
- act3 (hypothetical protein): located in, IDA PMID:20052281; IEA
- act4 (hypothetical protein): is active in, IDA PMID:20052281 | located in, IEA
- act5 (hypothetical protein): is active in, IDA PMID:20052281 | located in, IEA
- act6 (hypothetical protein): is active in, IDA PMID:20052281 | located in, IEA
- act7 (hypothetical protein): is active in, IDA PMID:20052281 | located in, IEA
- act8 (hypothetical protein): is active in, IDA PMID:20052281 | located in, IEA
- act9 (hypothetical protein): is active in, IDA PMID:20052281 | located in, IEA
- cryS (crystal protein): part of, IMP PMID:11112340
- ctsD (cathepsin D): part of, IDA PMID:11559753
- DDB_G0275795 (PH domain-containing protein): located in, IDA PMID:35379834
- DDB_G0282233 (hypothetical protein): located in, IDA PMID:27170354
- DDB_G0282575 (RabGAP/TBC domain-containing protein): located in, IDA PMID:35379834
- DDB_G0292878 (hypothetical protein): located in, IDA PMID:27647881
- fia (actin domain-containing protein): located in, IEA
- gxcDD (Arf GTPase activating protein): located in, IMP PMID:17584488
- lmpA (lysosomal integral membrane glycoprotein): is active in, IDA PMID:11559753; IDA PMID:30054386
- lmpB (hypothetical protein): is active in, IDA PMID:12388753; IDA PMID:30054386
- manA (hypothetical protein): located in, IDA PMID:11559753
- mhcA (myosin II heavy chain): located in, IDA PMID:20200225
- myoE (class I myosin): is active in, IDA PMID:16443752
- myoK (class I myosin): located in, IDA PMID:20200225
- phg1a (TM9 protein A): part of, IDA PMID:10944536
- proA (profilin I): colocalizes with, IDA PMID:20200225
- rab5A (Rab GTPase): located in, IDA PMID:35379834
- rab7A (Rab GTPase): located in, IDA PMID:35379834 | part of, IDA PMID:9243512
- vacA (prohibitin domain-containing protein): is active in, IDA PMID:32482795 | located in, IEA
- vacB (prohibitin domain-containing protein): is active in, IDA PMID:32482795 | located in, IEA
- vacC (band 7 family protein): is active in, IDA PMID:32482795
- vatD-1 (vacuolar ATPase subunit DVA41): located in, IDA PMID:11559753
- vatD-2 (vacuolar ATPase subunit DVA41): located in, IDA PMID:11559753
- vatM (vacuolar ATPase transmembrane subunit): located in, IDA PMID:11559753
- vps29 (metallophosphoesterase domain-containing protein): located in, IDA PMID:27647881
- vps5 (Phox domain-containing protein): part of, IDA PMID:27647881

Further genes annotated to more specific terms (3):
dhcA, dicA, racG

Identifier: GO:0032009
Synonyms: early phagocytic vesicle
Parent terms: is a phagocytic vesicle
Child terms with annotated genes: early phagosome membrane (4)
